Organism: Homo sapiens
Source: GenCC gene-disease validity submissions

Genes (1):
- GTF2E2 (general transcription factor IIE subunit 2): moderate (autosomal recessive, Ambry Genetics); moderate (autosomal recessive, Genomics England PanelApp); strong (autosomal recessive, Labcorp Genetics (formerly Invitae)) PMID:26996949 PMID:28973399; strong (autosomal recessive, G2P) PMID:26996949; 1 more

Disease: trichothiodystrophy 6, nonphotosensitive
Identifier: MONDO:0014841
